Organism: Rattus norvegicus
Source: Rat Genome Database disease ontology annotations
Evidence codes: ISO sequence orthology

Genes annotated directly (1):
- Cdh11 (cadherin 11): ISO from OMIM; ISO from ClinVar PMID:25741868

Disease: Teebi hypertelorism syndrome 2
A Teebi hypertelorism syndrome that has material basis in mutation in heterozygous mutation in the CDH11 gene on chromosome 16q21.
Identifier: DOID:0081074
Synonyms: TBHS2
Parent terms: is a Teebi hypertelorism syndrome
